RPS26B
Saccharomyces cerevisiae, YeastEnrichr library PPI Hubs BioGRID 2018

Set type: interaction partners of the named gene

Genes (52):
AKL1, ASC1, ATG1, BFR1, BRE5, CCR4, CMK1, CRM1, DHH1, DSN1, EFG1, ENP1, FIN1, GIS2, GSP1, ISA1, LSM1, LSM5, MAM33, MPT5, NAB2, NOC4, NOP1, PAT1, PHO85,
PSE1, PUF2, PUF3, RIO2, RPA49, RPC82, RPN1, RPN11, RPS14A, RPS25B, RVB1, RVB2, SAM50, SBP1, SGV1, SLF1, SPB4, SRO9, SSC1, TOS3, TSR1, TSR2, UBP3, UTP10, VAM6,
VID24, YCK1
